HP_BRITTLE_HAIR
Homo sapiens, MSigDB 2026.2.Hs, Human Phenotype Ontology

Brittle hair. Fragile, easily breakable hair, i.e., with reduced tensile strength. [https://orcid.org/0000-0003-1773-4011]

Exact source: HP:0002299

Members (64):
NFIX, KRT85, OFD1, ZMPSTE24, ST14, BRAF, PORCN, ITPR3, RPS23, LIPH, GTPBP1, TARS1, ATAD3A, BCS1L, GTPBP2, ASL, KRT25, ERCC3, KRT83, KRT74, DCLRE1C, KRAS, CBS, AARS1, EDA,
CDSN, GTF2E2, MAP2K1, SKIC2, GJB6, PRR12, SEC23A, ADAM17, SCUBE3, MAP2K2, GTF2H5, KREMEN1, SPINK5, KRT86, KRT81, GNPTAB, MPV17, DSG4, SKIC3, PQBP1, SLC25A24, SEL1L, TRNT1, ATP6V0A2, RAG2,
MPLKIP, LPAR6, CARS1, RAG1, EDARADD, RNF113A, GJA1, ERCC2, KRT71, TCHH, CDH3, ATP7A, NECTIN1, DBR1
